phosphatidylinositol biosynthetic process
Caenorhabditis elegans, Gene Ontology annotations

The chemical reactions and pathways resulting in the formation of phosphatidylinositol, any glycophospholipid in which the sn-glycerol 3-phosphate residue is esterified to the 1-hydroxyl group of 1D-myo-inositol.

Identifier: GO:0006661
Synonyms: phosphatidylinositol anabolism; phosphatidylinositol biosynthesis; phosphatidylinositol formation; phosphatidylinositol synthesis; phosphoinositide biosynthesis; phosphoinositide biosynthetic process
Parent terms: is a glycerophospholipid biosynthetic process; is a phosphatidylinositol metabolic process
Aspect: biological process
Evidence codes: IBA biological aspect of ancestor; IDA direct assay; IEA electronic annotation

Genes annotated directly (3):
- pisy-1 (CDP-diacylglycerol--inositol 3-phosphatidyltransferase): involved in, IBA
- vacl-14 (Protein VAC14 homolog): involved in, IEA; IBA
- mboa-7 (Membrane-bound acylglycerophosphatidylinositol O-acyltransferase mboa-7): involved in, IDA PMID:18094042; IBA
